Gene list: PMC10239307-9595201.f11.pdf-4-ENSG00000178999 AURKB
Species: Homo sapiens
Database: Enrichr library Rummagene kinases
Study: PMC10239307
Set type: gene sets mined from supplementary tables of open-access papers
Resource: https://rummagene.com/

Genes (20):
TNFRSF18, CCL5, PDGFA, COL18A1, F2R, MLLT11, PSMB9, C5AR1, MX1, NEFL, RCC2, CPNE1, SOCS1, TUBB, TMSB4X, INF2, TWIST2, FLNA, CALR, MX2
